Organism: Rattus norvegicus
Source: Gene Ontology annotations
Aspect: molecular function
Evidence codes: IDA direct assay; ISO sequence orthology

Genes annotated directly (1):
- Nolc1 (nucleolar and coiled-body phosphoprotein 1): enables, IDA PMID:8972203

Genes annotated directly: enables, ISO (5):
Esr1, Tbp, Tcf4, Crebbp, Foxf2

GO term: TFIIB-class transcription factor binding
Binding to a general RNA polymerase II transcription factor of the TFIIB class, one of the factors involved in formation of the preinitiation complex (PIC) by RNA polymerase II.
Identifier: GO:0001093
Parent terms: is a RNA polymerase II general transcription initiation factor binding
